# asthenozoospermia

Organism: Mus musculus
Source: Mouse Genome Informatics, Mammalian Phenotype annotations of single-gene genotypes

loss or reduction of the mobility of the spermatozoa, frequently associated with infertility

Genes whose perturbation gives this phenotype (304):
- 4930590J08Rik (RIKEN cDNA 4930590J08 gene): 4930590J08Rik<em1Qsh>/4930590J08Rik<em1Qsh> PMID:36331537
- Acrbp: Acrbp<tm1Tba>/Acrbp<tm1Tba> PMID:27303034
- Actl7b: Actl7b<tm1(KOMP)Vlcg>/Actl7b<tm1(KOMP)Vlcg> PMID:36617158
- Adad1: Adad1<tm1Reb>/Adad1<tm1Reb> PMID:15649457
- Adcy10: Adcy10<tm1Lex>/Adcy10<tm1Lex> PMID:14976244
- Adcy3: Adcy3<tm1Drs>/Adcy3<tm1Drs> PMID:15705663
- Adgrg2 (adhesion G protein-coupled receptor G2): Adgrg2<tm1Bend>/Y PMID:15367682
- Agfg1 (ArfGAP with FG repeats 1): Agfg1<tm1Jvd>/Agfg1<tm1Jvd> PMID:11711676
- Agtpbp1 (ATP/GTP binding protein 1): Agtpbp1<pcd>/Agtpbp1<pcd> PMID:1061118; Agtpbp1<pcd-3J>/Agtpbp1<pcd-3J> PMID:11884758
- Ak9: Ak9<em1Lnl>/Ak9<em1Lnl> PMID:37713809
- Ankrd31: Ankrd31<em1Flor>/Ankrd31<em1Flor> PMID:34820371; Ankrd31<em2Flor>/Ankrd31<em2Flor> PMID:34820371; Ankrd31<em3Flor>/Ankrd31<em3Flor> PMID:34820371
- Ap1g1: Ap1g1<fgt>/Ap1g1<fgt> PMID:27090238
- Apob: Apob<tm1Bres>/Apob<+> PMID:8855280
- Arrdc5: Arrdc5<em1Oat>/Arrdc5<em1Oat> PMID:37069147
- Aspm: Aspm<Gt(AJ0069)Wtsi>/Aspm<Gt(AJ0069)Wtsi> PMID:20823249; Aspm<Gt(AA0137)Wtsi>/Aspm<Gt(AA0137)Wtsi> PMID:20823249
- Atat1: Atat1<tm1.2Phep>/Atat1<tm1.2Phep> PMID:23748901
- Atp1a4: Atp1a4<tm1Itl>/Atp1a4<tm1Itl> PMID:21187400; Atp1a4<tm1Itl>/Atp1a4<+> PMID:21187400
- Atp2b4: Atp2b4<tm1Ges>/Atp2b4<tm1Ges> PMID:15178683; Atp2b4<tm1Ksch>/Atp2b4<tm1Ksch> PMID:15078889
- AU040320: AU040320<tm1b(EUCOMM)Wtsi>/AU040320<tm1b(EUCOMM)Wtsi> PMID:29991750
- Baz1a: Baz1a<tm1.1Sky>/Baz1a<tm1.1Sky> PMID:24244200
- Bbof1: Bbof1<em1Liwe>/Bbof1<em1Liwe> PMID:37494937
- Best1: Best1<tm1Web>/Best1<tm1Web> PMID:25941382; Best1<tm2.1Web>/Best1<tm2.1Web> PMID:31201163
- Brdt: Brdt<tm1Djw>/Brdt<tm1Djw> PMID:17728347
- Brwd1: Brwd1<repro5>/Brwd1<repro5> PMID:18353305; Brwd1<Gt(AW0417)Wtsi>/Brwd1<repro5> PMID:18353305
- Bscl2: Bscl2<tm1.2Gliu>/Bscl2<tm1.2Gliu> PMID:24778225
- Cabcoco1: Cabcoco1<em1Gaof>/Cabcoco1<em1Gaof> PMID:37601242
- Cabs1: Cabs1<em1Ntu>/Cabs1<em1Ntu> PMID:33440775
- Cadm1: Cadm1<tm1.2Brd>/Cadm1<tm1.2Brd> PMID:16611999; Cadm1<tm1Mrkm>/Cadm1<tm1Mrkm> PMID:16612000; Cadm1<tm1Momo>/Cadm1<tm1Momo> PMID:16382161
- Capza3: Capza3<repro32>/Capza3<repro32>
- Catsper1: Catsper1<tm1Clph>/Catsper1<tm1Clph> PMID:11595941; Catsper1<tm1Clph>/Catsper1<tm1Clph> PMID:17227845
- Catsper2: Catsper2<tm1Gar>/Catsper2<tm1Gar> PMID:14657366; Catsper2<tm1Gar>/Catsper2<tm1Gar> PMID:17227845
- Catsper3: Catsper3<tm1Clph>/Catsper3<tm1Clph> PMID:17227845
- Catsper4: Catsper4<tm1Clph>/Catsper4<tm1Clph> PMID:17227845
- Catsperq: Tmem249<em1Osb>/Tmem249<em1Osb> PMID:36993167
- Cbfa2t2: Cbfa2t2<em1Dare>/Cbfa2t2<em1Dare> PMID:27281218
- Ccdc136: Ccdc136<em1Smoc>/Ccdc136<em1Smoc> PMID:27076447
- Ccdc157: Ccdc157<em1Ymxi>/Ccdc157<em1Ymxi> PMID:38509755; Ccdc157<em1Ymxi>/Ccdc157<+> PMID:38509755
- Ccdc181 (coiled-coil domain containing 181): Ccdc181<em1Qsh>/Ccdc181<em1Qsh> PMID:39245650
- Ccdc188 (coiled-coil domain containing 188): Ccdc188<em1Osb>/Ccdc188<em1Osb> PMID:39292630
- Ccdc28a: Ccdc28a<em1Lwa>/Ccdc28a<em1Lwa> PMID:38597936
- Ccdc34: Ccdc34<em1Fzg>/Ccdc34<em1Fzg> PMID:34348960
- Ccdc38: Ccdc38<em1Cya>/Ccdc38<em1Cya> PMID:35587122
- Ccdc62 (coiled-coil domain containing 62): Ccdc62<repro29>/Ccdc62<repro29> PMID:28339613; Ccdc62<em1Jxia>/Ccdc62<em1Jxia> PMID:28339613
- Ccdc63: Ccdc63<em1Osb>/Ccdc63<em1Osb> PMID:26501274
- Ccin: Ccin<em2Gpt>/Ccin<em2Gpt> PMID:35793634
- Ccnyl1: Ccnyl1<tm1a(EUCOMM)Wtsi>/Ccnyl1<tm1a(EUCOMM)Wtsi> PMID:26305884
- Cd59b: Cd59b<tm1Jha>/Cd59b<tm1Jha> PMID:12594949
- Cdc14a: Cdc14a<em1Jgao>/Cdc14a<em1Jgao> PMID:32679235
- Cdk16: Cdk16<tm1.2Stge>/Cdk16<tm1.2Stge> PMID:22184064
- Cep128: Cep128<em1Fzh>/Cep128<em1Fzh> PMID:35296684; Cep128<em2Fzh>/Cep128<em2Fzh> PMID:35296684; Cep128<em3Fzh>/Cep128<em3Fzh> PMID:35296684
- Cep78: Cep78<em2Gpt>/Cep78<em2Gpt> PMID:36206347; Cep78<em1Xjg>/Cep78<em1Xjg> PMID:36756949
- Ces5a: Ces5a<em1Zuk>/Ces5a<em1Zuk> PMID:32814578
- Cfap119: Cfap119<em1Gaof>/Cfap119<em1Gaof> PMID:37601242
- Cfap206: Cfap206<tm1.2Gos>/Cfap206<tm1.2Gos> PMID:32376681; Cfap206<em1Yxc>/Cfap206<em1Yxc> PMID:34255152
- Cfap43: Cfap43<em1Fzh>/Cfap43<em1Fzh> PMID:28552195; Cfap43<em2Fzh>/Cfap43<em2Fzh> PMID:28552195
- Cfap44: Cfap44<em1Pfr>/Cfap44<em1Pfr> PMID:29449551; Cfap44<em1Fzh>/Cfap44<em1Fzh> PMID:28552195
- Cfap45: Cfap45<em1Hmd>/Cfap45<em1Hmd> PMID:33139725
- Cfap47: Cfap47<em1Fzh>/Y PMID:33472045
- Cfap52: Cfap52<em1Cya>/Cfap52<em1Cya> PMID:37236356
- Cfap58: Cfap58<em1Fzh>/Cfap58<em1Fzh> PMID:32791035
- Cfap61 (cilia and flagella associated protein 61): Cfap61<em1Yqt>/Cfap61<em1Yqt> PMID:35387802
- Cfap65: Cfap65<em1Fzh>/Cfap65<em1Fzh> PMID:31501240
- Cfap70: Cfap70<em1Chnsr>/Cfap70<em1Chnsr> PMID:37352829; Cfap70<em2Chnsr>/Cfap70<em2Chnsr> PMID:37352829
- Cfap97d1: Cfap97d1<em1Osb>/Cfap97d1<em1Osb> PMID:32785227; Cfap97d1<tm1a(KOMP)Wtsi>/Cfap97d1<tm1a(KOMP)Wtsi> PMID:32785227
- Cftr (CF transmembrane conductance regulator): Cftr<tm1Unc>/Cftr<+> PMID:17519339
- Chd5 (chromodomain helicase DNA binding protein 5): Chd5<tm1.2Gmbr>/Chd5<tm1.2Gmbr> PMID:24252660
- Chdh: Chdh<tm1Zei>/Chdh<tm1Zei> PMID:20371614
- Chrna7: Chrna7<tm1Bay>/Chrna7<tm1Bay> PMID:15944242
- Clxn: Clxn<tm1.1Osb>/Clxn<tm1.1Osb> PMID:31240264
- Cnih4: Cnih4<tm1a(EUCOMM)Hmgu>/Cnih4<tm1a(EUCOMM)Hmgu> PMID:36657507
- Cnot7: Cnot7<tm1Tno>/Cnot7<tm1Tno> PMID:15107851
- Cox6b2: Cox6b2<em1Osb>/Cox6b2<em1Osb> PMID:37423748
- Cox7b2: Cox7b2<em1Smtb>/Cox7b2<em1Smtb> PMID:34326397
- Cplx1: Cplx1<tm2Bros>/Cplx1<tm2Bros> PMID:18577553
- Crisp2 (cysteine-rich secretory protein 2): Crisp2<tm1a(KOMP)Mbp>/Crisp2<tm1a(KOMP)Mbp> PMID:30759213
- Cst3: Cst3<tm1(CST3*L68Q)Cnw>/Cst3<+> PMID:24500719
- Cst8: Cst8<tm1Itl>/Cst8<tm1Itl> PMID:20811015
- Cstf2t (cleavage stimulation factor, 3' pre-RNA subunit 2, tau): Cstf2t<tm1Ccma>/Cstf2t<tm1Ccma> PMID:18077340
- Ct55: Ct55<em2Xdzg>/Y PMID:36481789
- Cul4a: Cul4a<tm1.2Pra>/Cul4a<tm1.2Pra> PMID:21291880
- Cyp17a1: Cyp17a1<tm1Vpap>/Cyp17a1<+> PMID:15890676
- Cyp19a1: Cyp19a1<tm1Esi>/Cyp19a1<tm1Esi> PMID:11545296
- Dcaf17: Dcaf17<tm1.1Assi>/Dcaf17<tm1.1Assi> PMID:29907856
- Dcun1d1: Dcun1d1<Gt(RRR261)Byg>/Dcun1d1<Gt(RRR261)Byg> PMID:30653527
- Ddhd1: Ddhd1<tm1.1Katn>/Ddhd1<tm1.1Katn> PMID:24599962
- Dlec1: Dlec1<em1Yogo>/Dlec1<em1Yogo> PMID:33144677
- Dnaaf6rt: Dnaaf6rt<tm1.2Hmd>/Dnaaf6rt<tm1.2Hmd> PMID:24421334
- Dnah1: Dnah1<tm1Ihgg>/Dnah1<tm1Ihgg> PMID:11371505; Dnah1<ferf1>/Dnah1<ferf1> PMID:30734403
- Dnah17: Dnah17<em1Qsh>/Dnah17<em1Qsh> PMID:31658987
- Dnaja1: Dnaja1<tm1Kate>/Dnaja1<tm1Kate> PMID:15660130
- Dnali1: Dnali1<em1Yxc>/Dnali1<em1Yxc> PMID:36792588
- Dnhd1: Dnhd1<em1Glin>/Dnhd1<em1Glin> PMID:34932939
- Dpcd: Dpcd/Poll<Gt(OST280355)Lex>/Dpcd/Poll<Gt(OST280355)Lex> PMID:20080492
- Drc5: Tcte1<tm1a(KOMP)Wtsi>/Tcte1<tm1a(KOMP)Wtsi> PMID:28630322
- Dynlt2a1: Dynlt2a1<tm1June>/Dynlt2a1<tm1June> PMID:19778998
- Dzip1: Dzip1<em1Yxc>/Dzip1<em1Yxc> PMID:32051257
- Elk1: Elk1<tm1Nor>/Y PMID:14994271
- Emc10: Emc10<tm1.2Smoc>/Emc10<tm1.2Smoc> PMID:29659949
- Eno4: Eno4<Gt(RRF299)Byg>/Eno4<Gt(RRF299)Byg> PMID:23446454
- Ephb6 (Eph receptor B6): Ephb6/Trpv6<tm1.1Mfre>/Ephb6/Trpv6<tm1.1Mfre> PMID:21540454
- Esr1: Esr1<tm1Ksk>/Esr1<tm1Ksk> PMID:8895349
- Etv5: Etv5<tm1Kmm>/Etv5<tm1Kmm> PMID:18032421
- Exo1: Exo1<tm1Wed>/Exo1<tm1Wed> PMID:12629043
- Fam209: Fam209<em2Osb>/Fam209<em2Osb> PMID:34471926; Fam209<em1Osb>/Fam209<em1Osb> PMID:34471926
- Fam50b: Fam50b<em1Zfhu>/Fam50b<em1Zfhu> PMID:40009443
- Fbxo24: Fbxo24<em1Syu>/Fbxo24<em1Syu> PMID:38470475
- Fhl5 (four and a half LIM domains 5): Fhl5<tm1Saco>/Fhl5<tm1Saco> PMID:15247423
- Fkbp4: Fkbp4<tm1Dvds>/Fkbp4<tm1Dvds> PMID:15831525
- Foxn1: Foxn1<nu>/Foxn1<nu> PMID:5980117
- Fshb (follicle stimulating hormone beta): Fshb<tm1Zuk>/Fshb<tm1Zuk> PMID:9020850
- Fshr: Fshr<tm1Saco>/Fshr<tm1Saco> PMID:10775161; Fshr<tm1Saco>/Fshr<tm1Saco> PMID:15973687
- Galnt3: Galnt3<tm1Tok>/Galnt3<tm1Tok> PMID:23052838
- Galntl5 (UDP-N-acetyl-alpha-D-galactosamine:polypeptide N-acetylgalactosaminyltransferase-like 5): Galntl5<tm1Nari>/Galntl5<+> PMID:24398516
- Gapdhs: Gapdhs<tm1Dao>/Gapdhs<tm1Dao> PMID:15546993
- Garin2: Garin2<em1Osb>/Garin2<em1Osb> PMID:38935810
- Garin3: Garin3<em1Osb>/Garin3<em1Osb> PMID:38935810
- Garin5a: Garin5a<em1Osb>/Garin5a<em1Osb> PMID:38935810
- Garin5b: Garin5b<em1Osb>/Garin5b<em1Osb> PMID:38935810
- Ggnbp1: Ggnbp1<em1Lchao>/Ggnbp1<em1Lchao> PMID:32139124
- Gk2: Gk2<em1Osb>/Gk2<em1Osb> PMID:30662012
- Gmcl1: Gmcl1<tm1Nkn>/Gmcl1<tm1Nkn> PMID:12556490; Gmcl1<Gt(OST6847)Lex>/Gmcl1<Gt(OST6847)Lex> PMID:12556490
- Golga3: Golga3<repro27>/Golga3<repro27> PMID:23495255
- Gopc: Gopc<tm1.1Tno>/Gopc<tm1.1Tno> PMID:12149515
- Gorasp2: Gorasp2<tm1.1Maal>/Gorasp2<tm1.1Maal> PMID:28617811
- Gsk3a: Gsk3a<tm1.2Svij>/Gsk3a<tm1.2Svij> PMID:25568307
- Gt(ROSA)26Sor: Gt(ROSA)26Sor<tm1.1(Sstr3/GFP)Bky>/Gt(ROSA)26Sor<+> PMID:23819925
- Guf1: Guf1<tm1.1Nju>/Guf1<tm1.1Nju> PMID:27065197
- H1f7: H1f7<tm1Idvd>/H1f7<tm1Idvd> PMID:15710904; H1f7<tm1Yoni>/H1f7<tm1Yoni> PMID:16055721
- hem6: hem6/hem6 PMID:18780836
- Henmt1: Henmt1<pin>/Henmt1<pin> PMID:26496356
- Herc4: Herc4<Gt(RRH224)Byg>/Herc4<Gt(RRH224)Byg> PMID:17967448
- Hipk4: Hipk4<tm1b(KOMP)Mbp>/Hipk4<tm1b(KOMP)Mbp> PMID:32163033; Hipk4<tm1b(KOMP)Mbp>/Hipk4<+> PMID:32163033
- Hmgb2: Hmgb2<tm1Meb>/Hmgb2<tm1Meb> PMID:11262228
- Hoatz: Hoatz<em1Seta>/Hoatz<em1Seta> PMID:32248064
- Hspa4 (heat shock protein family A (Hsp70) member 4): Hspa4<tm1Imad>/Hspa4<tm1Imad> PMID:21487003
- Hspa4l (heat shock protein 4 like): Hspa4l<tm1Imad>/Hspa4l<tm1Imad> PMID:16923965
- Ing2: Ing2<tm1.1Ccha>/Ing2<tm1.1Ccha> PMID:21124965
- Inpp5b: Inpp5b<tm1Nbm>/Inpp5b<tm1Nbm> PMID:11784089
- Insl5: Insl5<tm1Imad>/Insl5<tm1Imad> PMID:22822165
- Insl6 (insulin-like 6): Insl6<tm1Imad>/Insl6<tm1Imad> PMID:19520787
- Iqcf1: Iqcf1<em1Zdq>/Iqcf1<em1Zdq> PMID:25380116
- Iqcg: Iqcg<esgd12d>/Iqcg<esgd12d>
- Iqch (IQ motif containing H): Iqch<em2Alfon>/Iqch<em2Alfon> PMID:36975404
- Iqub: Iqub<em1Mngx>/Iqub<em1Mngx> PMID:36417862
- Itpripl1: Itpripl1<em1Smoc>/Itpripl1<em1Smoc> PMID:38614099
- Jund: Jund<tm1Mya>/Jund<tm1Mya> PMID:10654608
- Katnal2: Katnal2<em1Zhlu>/Katnal2<em1Zhlu> PMID:34096614
- Katnb1: Katnb1<taily>/Katnb1<taily> PMID:22654669
- Kcng4: Kcng4<tm1(KOMP)Vlcg>/Kcng4<tm1(KOMP)Vlcg> PMID:27677211
- Kcnu1: Kcnu1<tm1.2Clin>/Kcnu1<tm1.2Clin> PMID:21427226
- Kctd13: Kctd13<em1Djla>/Kctd13<em1Djla> PMID:36196997
- Kdm3a: Kdm3a<Gt(YHA186)Byg>/Kdm3a<Gt(YHA186)Byg> PMID:17943087
- Kif9: Kif9<em1Osb>/Kif9<em1Osb> PMID:32072696; Kif9<em2Osb>/Kif9<em2Osb> PMID:32072696
- Kit: Kit<tm1Alf>/Kit<+> PMID:12406368
- Kmt2e: Kmt2e<tm1Apa>/Kmt2e<tm1Apa> PMID:22069496
- Kpna2: Kpna2<em1Alfon>/Kpna2<em1Alfon> PMID:37456838
- Lancl1: Lancl1<tm1.1Pfw>/Lancl1<tm1.1Pfw> PMID:35469022
- Lcn8: Lcn8<em1Jgao>/Lcn8<em1Jgao> PMID:33631677
- Ldhc: Ldhc<tm1Erg>/Ldhc<tm1Erg> PMID:18367675
- Lgr4: Lgr4<Gt(pU-21)1Kymm>/Lgr4<Gt(pU-21)1Kymm> PMID:17079737
- Lipe: Lipe<tm1Ishi>/Lipe<tm1Ishi> PMID:10639158
- Lrguk: Lrguk<Kaos>/Lrguk<Kaos> PMID:25781171
- Lrp8: Lrp8<tm1Her>/Lrp8<tm1Her> PMID:12695510
- Lrrc23: Lrrc23<em1Mngx>/Lrrc23<em1Mngx> PMID:34585727; Lrrc23<em2Mngx>/Lrrc23<em2Mngx> PMID:34585727
- Lrriq1: Lrriq1<em1Ysato>/Lrriq1<em1Ysato> PMID:36129630
- Lztfl1: Lztfl1<tm1e(KOMP)Wtsi>/Lztfl1<tm1e(KOMP)Wtsi> PMID:34023333
- Mak: Mak<tm1Yshk>/Mak<tm1Yshk> PMID:11971961
- Map3k4: Map3k4<tm1Glj>/Map3k4<tm1Glj> PMID:16199873
- Meig1: Meig1<tm1.2Zzha>/Meig1<tm1.2Zzha> PMID:19805151
- Mfsd6l: Mfsd6l<em1Fzh>/Mfsd6l<em1Fzh> PMID:38909778
- Misfa: Misfa<em1Kei>/Misfa<em1Kei> PMID:35228556; Misfa<em2Kei>/Misfa<em2Kei> PMID:35228556; Misfa<em5Kei>/Misfa<em5Kei> PMID:35228556
- Mkrn2: Mkrn2<tm1.1Bhj>/Mkrn2<tm1.1Bhj> PMID:28008940
- Mlxipl: Mlxipl<tm1Kuy>/Mlxipl<tm1Kuy> PMID:34669700
- Mrnip: Mrnip<em1Nju>/Mrnip<em1Nju> PMID:33689881
- Mtmr14: Mtmr14<tm1Ckq>/Mtmr14<tm1Ckq> PMID:30412589
- Ncoa5: Ncoa5<tm1Hxia>/Ncoa5<+> PMID:31664153
- Ndufa13: Ndufa13<em1Nju>/Ndufa13<+> PMID:35312628
- Neurl1a: Neurl1a<tm1Led>/Neurl1a<tm1Led> PMID:11585928
- Nfe2l2: Nfe2l2<tm1Ywk>/Nfe2l2<tm1Ywk> PMID:20692336
- Npepps: Npepps<goku>/Npepps<goku> PMID:11376114
- Nphp4: Nphp4<nmf192>/Nphp4<nmf192> PMID:21078623
- Nsun7: Nsun7<Ste5Jcs1>/Nsun7<Ste5Jcs1> PMID:16024820
- Nup210l: Nup210l<Tg(Gt(ROSA)26Sor-EGFP)130910Eps>/Nup210l<Tg(Gt(ROSA)26Sor-EGFP)130910Eps> PMID:20034429
- Nxf2: Nxf2<tm1.2Jw>/Y PMID:19345203
- Odf1: Odf1<tm1Shf>/Odf1<tm1Shf> PMID:22037768; Odf1<tm1Shf>/Odf1<+> PMID:22037768
- Odf2: Odf2<Gt(XL169)Byg>/Odf2<+> PMID:20550699
- Odf4 (outer dense fiber of sperm tails 4): Odf4<em1Ktos>/Odf4<em1Ktos> PMID:36804949
- Ophn1: Ophn1<Wtgr>/Y
- Oprm1: Oprm1<tm1Lyu>/Oprm1<tm1Lyu> PMID:9126934
- Or4m1: Or4m1<em1Tshu>/Or4m1<em1Tshu> PMID:31798959
- Orai1: Orai1<Gt(XL922)Byg>/Orai1<Gt(XL922)Byg> PMID:26969191
- Osbp2 (oxysterol binding protein 2): Osbp2<tm1Arai>/Osbp2<tm1Arai> PMID:24245814
- Pfn3: Pfn3<em1Hsc>/Pfn3<em1Hsc> PMID:34869336; Pfn3<em2Hsc>/Pfn3<em2Hsc> PMID:34869336; Pfn3<em3Hsc>/Pfn3<em3Hsc> PMID:34869336
- Pfn4: Pfn4<em1Hsc>/Pfn4<em1Hsc> PMID:35950913; Pfn4<em2Hsc>/Pfn4<em2Hsc> PMID:35950913
- Pgk2: Pgk2<tm1Dao>/Pgk2<tm1Dao> PMID:19759366
- Pick1: Pick1<tm1Rlh>/Pick1<tm1Rlh> PMID:19258705
- Pip5k1a: Pip5k1a<tm1.1Tba>/Pip5k1a<tm1.1Tba> PMID:22321832
- Pithd1 (PITH (C-terminal proteasome-interacting domain of thioredoxin-like) domain containing 1): Pithd1<tm1Ohi>/Pithd1<tm1Ohi> PMID:31915251; Pithd1<em1Osb>/Pithd1<em1Osb> PMID:31915251
- Pla2g6: Pla2g6<tm1Turk>/Pla2g6<tm1Turk> PMID:15252026
- Pldi: Pldi<tm1.2Ploen>/Pldi<tm1.2Ploen> PMID:19733073
- Plp1: Plp1<jp-6J>/Y
- Pltp: Pltp<tm1Jia>/Pltp<tm1Jia> PMID:16467369
- Prkaca: Prkaca<tm1Gsm>/Prkaca<tm1Gsm> PMID:11875122; Prkaca<tm2Gsm>/Prkaca<tm2Gsm> PMID:15340140
- Prnd: Prnd<tm1Aag>/Prnd<tm1Aag> PMID:12110578
- Prss50: Prss50<em1Cajj>/Prss50<em1Cajj> PMID:33913480
- Prss55 (serine protease 55): Prss55<em1Huizh>/Prss55<em1Huizh> PMID:33417308
- Psme4: Psme4<tm1Slek>/Psme4<tm1Slek> PMID:16581775
- Qrich2: Qrich2<em1Xdz>/Qrich2<em1Xdz> PMID:30683861; Qrich2<em1Xdz>/Qrich2<+> PMID:30683861
- Rabl2: Rabl2<mot>/Rabl2<mot> PMID:23055941
- Rapgef6 (Rap guanine nucleotide exchange factor (GEF) 6): Rapgef6<tm1.1Tkat>/Rapgef6<tm1.1Tkat> PMID:24491570
- Reep6: Reep6<em2Ruch>/Reep6<em2Ruch> PMID:32101290
- repro10: repro10/repro10
- repro16: repro16/repro16
- repro17: repro17/repro17
- repro20: repro20/repro20
- repro24: repro24/repro24
- repro26: repro26/repro26
- repro28: repro28/repro28
- repro47: repro47/repro47
- repro49: repro49/repro49
- repro51: repro51/repro51
- repro52: repro52/repro52
- repro53: repro53/repro53
- repro54: repro54/repro54
- Rimklb: Rimklb<em1Matak>/Rimklb<em1Matak> PMID:33633267
- Rnf133 (ring finger protein 133): Rnf133<em1Zuk>/Rnf133<em1Zuk> PMID:35831855
- Ropn1 (ropporin, rhophilin associated protein 1): Ropn1<Gt(OST21705)Lex>/Ropn1<Gt(OST21705)Lex> PMID:22021175
- Ros1: Ros1<tm1Cbm>/Ros1<tm1Cbm> PMID:10906072; Ros1<tm1.1Char>/Ros1<tm1.1Char> PMID:24971615
- Rpl39l: Rpl39l<em1Hqi>/Rpl39l<em1Hqi> PMID:34825148
- Rxrb (retinoid X receptor beta): Rxrb<tm1Ipc>/Rxrb<tm1Ipc> PMID:8557197
- Septin12: Septin12<tm1.1Plk>/Septin12<+> PMID:19359518; Septin12<tm3Plk>/Septin12<+> PMID:25588830; Septin12<tm3Plk>/Septin12<tm3Plk> PMID:25588830; 1 more
- Septin4: Septin4<tm1Ksh>/Septin4<tm1Ksh> PMID:15737930
- Serpina5: Serpina5<tm1Gei>/Serpina5<tm1Gei> PMID:11120760
- Sh2b1: Sh2b1<tm1Ayos>/Sh2b1<tm1Ayos> PMID:11940664
- Slc22a14: Slc22a14<em1Fjw>/Slc22a14<em1Fjw> PMID:27811987
- Slc25a28: Slc25a28<tm1.2Dwrd>/Slc25a28<tm1.2Dwrd> PMID:32518166
- Slc26a4: Slc26a4<pdsm>/Slc26a4<pdsm>
- Slc26a8: Slc26a8<tm1Ggac>/Slc26a8<tm1Ggac> PMID:17517695
- Slc2a8: Slc2a8<tm1.1Asch>/Slc2a8<tm1.1Asch> PMID:18428038
- Slc9a8: Slc9a8<tm1d(KOMP)Wtsi>/Slc9a8<tm1d(KOMP)Wtsi> PMID:28476888
- Slc9c1: Slc9c1<tm1Gar>/Slc9c1<tm1Gar> PMID:14634667
- Smap2: Smap2<tm1Sata>/Smap2<tm1Sata> PMID:23864717
- Smcp: Smcp<tm1Wen>/Smcp<tm1Wen> PMID:11940662
- Smpd1: Smpd1<tm1Esc>/Smpd1<tm1Esc> PMID:12213735
- Sox8: Sox8<tm1Mkob>/Sox8<tm1Mkob> PMID:18342849
- Spaca1: Spaca1<tm1.1Osb>/Spaca1<tm1.1Osb> PMID:22949614
- Spaca4: Spaca4<em1Pauli>/Spaca4<em2Pauli> PMID:34556579; Spaca4<tm1Osb>/Spaca4<tm1Osb> PMID:34556579
- Spag16: Spag16<tm2Jfs>/Spag16<tm2Jfs> PMID:16382026
- Spag6l: Spag6l<tm1Jfs>/Spag6l<tm1Jfs> PMID:12167721; Spag6l<tm1Jfs>/Spag6l<+> PMID:12167721
- Spag9: Spag9<tm1Ysok>/Spag9<tm1Ysok> PMID:18574703
- Spata2: Spata2<em1Jliu>/Spata2<em1Jliu> PMID:29025062
- Spata20: Spata20<Tn(pb-Act-RFP)1.1Zhu>/Spata20<Tn(pb-Act-RFP)1.1Zhu> PMID:29247744
- Spata6: Spata6<tm1a(KOMP)Wtsi>/Spata6<tm1a(KOMP)Wtsi> PMID:25605924
- Spem1 (spermatid maturation 1): Spem1<tm1Wyan>/Spem1<tm1Wyan> PMID:17426145
- Spem2: Spem2<em1Smoc>/Spem2<em1Smoc> PMID:38421455
- Spmap2: Spmap2<Tg(PDE5A)1Ynk>/Spmap2<Tg(PDE5A)1Ynk> PMID:10747865
- Sppl2c: Sppl2c<tm1.1(KOMP)Vlcg>/Sppl2c<tm1.1(KOMP)Vlcg> PMID:30733280; Sppl2c<tm1.1(KOMP)Vlcg>/Sppl2c<tm1.1(KOMP)Vlcg> PMID:35960805
- Ssmem1: Ssmem1<em1Osb>/Ssmem1<em1Osb> PMID:32301969
- Stk33: Stk33<tm1.2Csll>/Stk33<tm1.2Csll> PMID:29155043
- Strbp (spermatid perinuclear RNA binding protein): Strbp<Gt(pGT1.8geo)8Pgr>/Strbp<Gt(pGT1.8geo)8Pgr> PMID:11336498
- Styx: Styx<tm1Jedi>/Styx<tm1Jedi> PMID:11842224; Styx<tm1.1Jedi>/Styx<tm1.1Jedi> PMID:11842224
- Styxl1 (serine/threonine/tyrosine interacting-like 1): Styxl1<em1Xjg>/Styxl1<em1Xjg> PMID:38168070; Styxl1<em2Xjg>/Styxl1<em2Xjg> PMID:38168070
- Sypl1: Sypl1<tm1b(KOMP)Wtsi>/Sypl1<tm1b(KOMP)Wtsi> PMID:37607933
- Taf4b: Taf4b<tm1Rtj>/Taf4b<tm1Rtj> PMID:15774719
- Taf7l: Taf7l<tm1.1Jw>/Y PMID:17242199
- Taldo1: Taldo1<tm1Perl>/Taldo1<tm1Perl> PMID:17003133
- Tekt2 (tektin 2): Tekt2<Gt(OST12401)Lex>/Tekt2<Gt(OST12401)Lex> PMID:15340058
- Tekt3: Tekt3<tm1Zuk>/Tekt3<tm1Zuk> PMID:18951373
- Tekt4: Tekt4<tm1Zuk>/Tekt4<tm1Zuk> PMID:17244819
- Tent5d: Tent5d<em1Fzh>/Y PMID:35256600
- Tex19.1: Tex19.1<tm1.2Ics>/Tex19.1<tm1.2Ics> PMID:23674551
- Tex44: Tex44<em1Sbbx>/Tex44<em1Sbbx> PMID:38750428
- Tex46: Tex46<em1Ncvc>/Tex46<em1Ncvc> PMID:38516277
- Tmem225: Tmem225<em1Jliu>/Tmem225<em1Jliu> PMID:38246484
- Tmem232: Tmem232<em1Shliu>/Tmem232<em1Shliu> PMID:37371084
- Tmf1: Tmf1<tm1Unir>/Tmf1<tm1Unir> PMID:20691678
- Tmprss12 (transmembrane (C-terminal) protease, serine 12): Tmprss12<em4Osb>/Tmprss12<em4Osb> PMID:32529245; Tmprss12<em1Huizh>/Tmprss12<em1Huizh> PMID:35547804
- Tnp1: Tnp1<tm1Mlm>/Tnp1<tm1Mlm> PMID:10781074
- Tnp2 (transition protein 2): Tnp2<tm1Mzh>/Tnp2<tm1Mzh> PMID:11585907; Tnp2<tm1Wen>/Tnp2<tm1Wen> PMID:11385107
- Tppp2: Tppp2<em1Nju>/Tppp2<em1Nju> PMID:30680919
- Tpte: Tpte<tm1Osb>/Tpte<tm1Osb> PMID:31776261
- Trim41: Trim41<tm1Osb>/Trim41<tm1Osb> PMID:35648791
- Trpv6: Ephb6/Trpv6<tm1.1Mfre>/Ephb6/Trpv6<tm1.1Mfre> PMID:21540454
- Tsks: Tsks<em1Osb>/Tsks<em1Osb> PMID:36881620
- Tssk6: Tssk6<tm1Grj>/Tssk6<tm1Grj> PMID:15870294
- Ttc21a: Ttc21a<em1Fzh>/Ttc21a<em1Fzh> PMID:30929735
- Ttc29: Ttc29<em1Fzh>/Ttc29<em1Fzh> PMID:31735294
- Ttll5: Ttll5<tm1.1N>/Ttll5<tm1.1N> PMID:23558686
- Ttll9: Ttll9<tm1Seto>/Ttll9<tm1Seto> PMID:27257088
- Tulp2: Tulp2<em1Huizh>/Tulp2<em1Huizh> PMID:33763418; Tulp2<em1Zfhu>/Tulp2<em1Zfhu> PMID:40009443
- Tusc2: Tusc2<tm1Avi>/Tusc2<tm1Avi> PMID:28351997
- Txnrd3: Txnrd3<tm1Vgla>/Txnrd3<tm1Vgla> PMID:35753352
- Ube2b: Ube2b<tm1Jhjh>/Ube2b<tm1Jhjh> PMID:8797826
- Ube2j1: Ube2j1<tm1.2Hpl>/Ube2j1<tm1.2Hpl> PMID:25320092
- Usp17lc: Usp17lc<tm1Khb>/Usp17lc<+> PMID:22984479
- Vdac3: Vdac3<tm1Wjc>/Vdac3<tm1Wjc> PMID:11507092; Vdac3<em1Kei>/Vdac3<em1Kei> PMID:35228556
- Vdr: Vdr<tm1Ska>/Vdr<tm1Ska> PMID:10746634
- Vps13a: Vps13a<tm1Asan>/Vps13a<tm1Asan> PMID:29928881
- Vps54: Vps54<wr>/Vps54<wr> PMID:1955109
- Wdr62: Wdr62<tm3a(EUCOMM)Hmgu>/Wdr62<tm3a(EUCOMM)Hmgu> PMID:34059773
- Xpo4: Xpo4<em1Gshan>/Xpo4<+> PMID:36182935
- Zbtb16: Zbtb16<tm1Ppp>/Zbtb16<tm1Ppp> PMID:15156143
- Zdhhc19: Zdhhc19<em1Cya>/Zdhhc19<em1Cya> PMID:34445597; Zdhhc19<em1Mngx>/Zdhhc19<em1Mngx> PMID:34897408
- Zpbp: Zpbp<tm1Zuk>/Zpbp<tm1Zuk> PMID:17664285

Further genes annotated to more specific terms (54):
- 1700010I14Rik (RIKEN cDNA 1700010I14 gene)
- Akap3 (A kinase anchor protein 3)
- Akap4 (A kinase anchor protein 4)
- Ano5 (anoctamin 5)
- Arl2bp (ADP-ribosylation factor-like 2 binding protein)
- Armc2 (armadillo repeat containing 2)
- Armc3 (armadillo repeat containing 3)
- Cabyr (calcium binding tyrosine phosphorylation regulated)
- Capstert (catsper channel auxiliary subunit tau)
- Catsperd (cation channel sperm associated auxiliary subunit delta)
- Catsperz (cation channel sperm associated auxiliary subunit zeta)
- Ccdc146 (coiled-coil domain containing 146)
- Ccdc183 (coiled-coil domain containing 183)
- Cetn1 (centrin 1)
- Cfap157 (cilia and flagella associated protein 157)
- Cfap57 (cilia and flagella associated protein 57)
- Cfap69 (cilia and flagella associated protein 69)
- Dnaaf5 (dynein, axonemal assembly factor 5)
- Dnah10 (dynein, axonemal, heavy chain 10)
- Dnah2 (dynein, axonemal, heavy chain 2)
- Dnah8 (dynein, axonemal, heavy chain 8)
- Drc1 (dynein regulatory complex subunit 1)
- Drc7 (dynein regulatory complex subunit 7)
- Dynlt2b (dynein light chain Tctex-type 2B)
- Fam170a (family with sequence similarity 170, member A)
- Fbxo7 (F-box protein 7)
- Fsip2 (fibrous sheath-interacting protein 2)
- Garin1b (golgi associated RAB2 interactor 1B)
- Ggt1 (gamma-glutamyltransferase 1)
- Golga2 (golgin A2)
- Lrrc46 (leucine rich repeat containing 46)
- Mns1 (meiosis-specific nuclear structural protein 1)
- Pcsk4 (proprotein convertase subtilisin/kexin type 4)
- Pdcl2 (phosducin-like 2)
- Pla2g3 (phospholipase A2, group III)
- Poc1b (POC1 centriolar protein B)
- Ppp3cc (protein phosphatase 3, catalytic subunit, gamma isoform)
- Ppp3r2 (protein phosphatase 3, regulatory subunit B, alpha isoform (calcineurin B, type II))
- Prm1 (protamine 1)
- Prm2 (protamine 2)
- repro2
- repro21
- repro3
- repro50
- Rsph6a (radial spoke head 6 homolog A (Chlamydomonas))
- Sirt1 (sirtuin 1)
- Spag17 (sperm associated antigen 17)
- swm2
- Tbc1d20 (TBC1 domain family, member 20)
- Trip13 (thyroid hormone receptor interactor 13)
- Tsnaxip1 (translin-associated factor X (Tsnax) interacting protein 1)
- Tssk3 (testis-specific serine kinase 3)
- Tssk4 (testis-specific serine kinase 4)
- Ttll1 (tubulin tyrosine ligase-like 1)

Identifier: MP:0002675
Synonyms: asthenospermia; impaired sperm motility
Parent terms: is a abnormal sperm motility
Child terms with annotated genes: decreased activated sperm motility (9); decreased hyperactivated sperm motility (18); immotile sperm (49)
